Organism: Caenorhabditis elegans
Source: Gene Ontology annotations
Aspect: molecular function
Evidence codes: IBA biological aspect of ancestor

Genes annotated directly (1):
- ZK829.7 (Enoyl reductase (ER) domain-containing protein): enables, IBA

Further genes annotated to more specific terms (15):
- C01G5.5 (NADP-dependent oxidoreductase domain-containing protein)
- C07D8.6 (NADP-dependent oxidoreductase domain-containing protein)
- C56G3.2 (NADP-dependent oxidoreductase domain-containing protein)
- dhrs-4 (Dehydrogenase/reductase SDR family member 4)
- dhs-13 (DeHydrogenases, Short chain)
- dhs-21 (L-xylulose reductase)
- dhs-4 (Short-chain dehydrogenase/reductase 3)
- exc-15 (NADP-dependent oxidoreductase domain-containing protein)
- F53F1.2 (NADP-dependent oxidoreductase domain-containing protein)
- F53F1.3 (NADP-dependent oxidoreductase domain-containing protein)
- K07C5.2 (NADP-dependent oxidoreductase domain-containing protein)
- Y39G8B.1 (NADP-dependent oxidoreductase domain-containing protein)
- Y39G8B.2 (NADP-dependent oxidoreductase domain-containing protein)
- ZC443.1 (NADP-dependent oxidoreductase domain-containing protein)
- ZK1290.5 (putative oxidoreductase ZK1290.5)

GO term: alcohol dehydrogenase (NADP+) activity
Catalysis of the reaction: an alcohol + NADP+ = an aldehyde or ketone + NADPH + H+.
Identifier: GO:0008106
Synonyms: alcohol:NADP dehydrogenase activity; aldehyde reductase (NADPH) activity; NADP-aldehyde reductase activity
Parent terms: is a alcohol dehydrogenase [NAD(P)+] activity
Child terms with annotated genes: aldose reductase (NADPH) activity (11); carbonyl reductase (NADPH) activity (3); all-trans-retinol dehydrogenase (NADP+) activity (1)
